Organism: Danio rerio
Source: Alliance of Genome Resources disease annotations
Evidence codes: IEA electronic annotation

Associated genes (23):
- arl2bp (ARF like GTPase 2 binding protein): implicated via orthology, IEA based on Arl2bp (Mmu)
- bscl2 (BSCL2 lipid droplet biogenesis associated, seipin): implicated via orthology, IEA based on Bscl2 (Mmu)
- bscl2l (BSCL2 lipid droplet biogenesis associated, seipin, like): implicated via orthology, IEA based on Bscl2 (Mmu)
- ccdc146 (coiled-coil domain containing 146): implicated via orthology, IEA based on Ccdc146 (Mmu)
- cfap57 (cilia and flagella associated protein 57): implicated via orthology, IEA based on Cfap57 (Mmu)
- cnot7 (CCR4-NOT transcription complex, subunit 7): marker via orthology, IEA based on Cnot7 (Rno)
- cntrob (centrobin, centriole duplication and spindle assembly protein): implicated via orthology, IEA based on Cntrob (Rno)
- csnk2a2a (casein kinase 2 alpha 2a): implicated via orthology, IEA based on Csnk2a2 (Mmu)
- csnk2a2b (casein kinase 2 alpha 2b): implicated via orthology, IEA based on Csnk2a2 (Mmu)
- dnaaf5 (dynein axonemal assembly factor 5): implicated via orthology, IEA based on Dnaaf5 (Mmu)
- drc5 (dynein regulatory complex subunit 5): implicated via orthology, IEA based on Drc5 (Mmu)
- fas (Fas cell surface death receptor): marker via orthology, IEA based on Fas (Rno)
- fkbp6 (FKBP prolyl isomerase 6): implicated via orthology, IEA based on Fkbp6 (Rno)
- gpx3 (glutathione peroxidase 3): marker via orthology, IEA based on Gpx3 (Rno)
- kita (KIT proto-oncogene, receptor tyrosine kinase a): implicated via orthology, IEA based on Kit (Rno)
- mthfr (methylenetetrahydrofolate reductase (NAD(P)H)): implicated via orthology, IEA based on MTHFR (Hsa)
- plaua (plasminogen activator, urokinase a): marker via orthology, IEA based on Plau (Rno)
- plaub (plasminogen activator, urokinase b): marker via orthology, IEA based on Plau (Rno)
- rnf114 (ring finger protein 114): marker via orthology, IEA based on RNF114 (Hsa)
- slc6a14 (solute carrier family 6 member 14): implicated via orthology, IEA based on SLC6A14 (Hsa)
- smad1 (SMAD family member 1): marker via orthology, IEA based on Smad1 (Rno)
- txna (thioredoxin a): marker via orthology, IEA based on TXNDC8 (Hsa)
- txnb (thioredoxin b): marker via orthology, IEA based on TXNDC8 (Hsa)

Further genes annotated to more specific terms (137):
- rnf212 (ring finger protein 212)
- dnah10 (dynein axonemal heavy chain 10)
- nr5a1b (nuclear receptor subfamily 5, group A, member 1b)
- ccdc157 (coiled-coil domain containing 157)
- ppp4ca (protein phosphatase 4, catalytic subunit a)
- rpl10 (ribosomal protein L10)
- srsf6a (serine and arginine rich splicing factor 6a)
- ptprsb (protein tyrosine phosphatase receptor type Sb)
- mns1 (meiosis-specific nuclear structural 1)
- spink2.7 (serine peptidase inhibitor, Kazal type 2, tandem duplicate 7)
- terb2 (telomere repeat binding bouquet formation protein 2)
- sart3 (spliceosome associated factor 3, U4/U6 recycling protein)
- zgc:123321 (zgc:123321)
- dnah12 (dynein, axonemal, heavy chain 12)
- ube2r2 (ubiquitin-conjugating enzyme E2R 2)
- spink2.5 (serine peptidase inhibitor, Kazal type 2, tandem duplicate 5)
- tdrkh (tudor and KH domain containing)
- nr5a1a (nuclear receptor subfamily 5, group A, member 1a)
- cfap45 (cilia and flagella associated protein 45)
- sycp3 (synaptonemal complex protein 3)
- ppp4cb (protein phosphatase 4, catalytic subunit b)
- cfap70 (cilia and flagella associated protein 70)
- meiob (meiosis specific with OB-fold)
- armc2 (armadillo repeat containing 2)
- spink2.2 (serine peptidase inhibitor, Kazal type 2, tandem duplicate 2)
- ak7b (adenylate kinase 7b)
- dpy19l1l (dpy-19-like 1, like (H. sapiens))
- rbbp7 (RB binding protein 7, chromatin remodeling factor)
- septin4b (septin 4b)
- stk33 (serine/threonine kinase 33)
- ndst1b (N-deacetylase/N-sulfotransferase (heparan glucosaminyl) 1b)
- atg4da (autophagy related 4D, cysteine peptidase a)
- ptprfb (protein tyrosine phosphatase receptor type Fb)
- sycp2 (synaptonemal complex protein 2)
- wdr19 (WD repeat domain 19)
- cfap91 (cilia and flagella associated protein 91)
- nupr1b (nuclear protein 1b)
- cfap206 (cilia and flagella associated protein 206)
- spag17 (sperm associated antigen 17)
- poc1b (POC1 centriolar protein B)
- xrcc2 (X-ray repair complementing 2)
- spata20 (spermatogenesis associated 20)
- dmrt2a (doublesex and mab-3 related transcription factor 2a)
- cfap251 (cilia and flagella associated protein 251)
- fancm (FA complementation group M)
- cldn2 (claudin 2)
- cfap65 (cilia and flagella associated protein 65)
- agfg1b (ArfGAP with FG repeats 1b)
- hnrnpl2 (heterogeneous nuclear ribonucleoprotein L2)
- septin4a (septin 4a)
- sycp2l (synaptonemal complex protein 2-like)
- ccdc34 (coiled-coil domain containing 34)
- taf7 (TAF7 RNA polymerase II, TATA box binding protein (TBP)-associated factor)
- stag3 (STAG3 cohesin complex component)
- rbbp4 (retinoblastoma binding protein 4)
- brdt (bromodomain testis associated)
- m1ap (meiosis 1 associated protein)
- esrra (estrogen related receptor alpha)
- ttc29 (tetratricopeptide repeat domain 29)
- srsf6b (serine and arginine rich splicing factor 6b)
- dmc1 (DNA meiotic recombinase 1)
- zswim7 (zinc finger, SWIM-type containing 7)
- ccdc62 (coiled-coil domain containing 62)
- dynlt2b (dynein light chain Tctex-type 2B)
- gopc (golgi associated PDZ and coiled-coil motif containing)
- atg4db (autophagy related 4D, cysteine peptidase b)
- cdc34b (cell division cycle 34, ubiquitin conjugating enzyme b)
- tex14 (testis expressed 14, intercellular bridge forming factor)
- spef2 (sperm flagellar and cilia associated 2)
- cfap221 (cilia and flagella associated protein 221)
- scaper (S-phase cyclin A-associated protein in the ER)
- septin12 (septin 12)
- mov10l1 (Mov10 like RNA helicase 1)
- fbxo43 (F-box protein 43)
- lrrc23 (leucine rich repeat containing 23)
- cdc42bpaa (CDC42 binding protein kinase alpha (DMPK-like) a)
- ptprdb (protein tyrosine phosphatase receptor type Db)
- spink2.1 (serine peptidase inhibitor, Kazal type 2, tandem duplicate 1)
- hnrnpl (heterogeneous nuclear ribonucleoprotein L)
- cfap61 (cilia and flagella associated protein 61)
- nanos1 (nanos homolog 1)
- cftr (CF transmembrane conductance regulator)
- cep112 (centrosomal protein 112)
- ddx3xa (DEAD-box helicase 3 X-linked a)
- hsp90b1 (heat shock protein 90 beta family member 1)
- cfap58 (cilia and flagella associated protein 58)
- cdc42bpb (CDC42 binding protein kinase beta (DMPK-like))
- agfg1a (ArfGAP with FG repeats 1a)
- usp9 (ubiquitin specific peptidase 9)
- dnali1 (dynein, axonemal, light intermediate chain 1)
- spink2.4 (serine peptidase inhibitor, Kazal type 2, tandem duplicate 4)
- ak9 (adenylate kinase 9)
- ppp2r3c (protein phosphatase 2, regulatory subunit B'', gamma)
- tsga10 (testis specific, 10)
- msh5 (mutS homolog 5)
- dmrt2b (doublesex and mab-3 related transcription factor 2b)
- terb1 (telomere repeat binding bouquet formation protein 1)
- ube2g1b (ubiquitin-conjugating enzyme E2G 1b (UBC7 homolog, yeast))
- ptprsa (protein tyrosine phosphatase receptor type Sa)
- catip (ciliogenesis associated TTC17 interacting protein)
- mlx (MAX dimerization protein MLX)
- klhl10a (kelch like family member 10a)
- ndst1a (N-deacetylase/N-sulfotransferase (heparan glucosaminyl) 1a)
- cfap52 (cilia and flagella associated protein 52)
- zgc:162239 (zgc:162239)
- ddx3xb (DEAD-box helicase 3 X-linked b)
- cfap43 (cilia and flagella associated protein 43)
- ttc21a (tetratricopeptide repeat domain 21A)
- drc1 (dynein regulatory complex subunit 1 homolog (Chlamydomonas))
- dzip1 (DAZ interacting zinc finger protein 1)
- ndst2a (N-deacetylase/N-sulfotransferase (heparan glucosaminyl) 2a)
- ube2g1a (ubiquitin-conjugating enzyme E2G 1a (UBC7 homolog, yeast))
- msh4 (mutS homolog 4)
- yipf5 (Yip1 domain family, member 5)
- tekt3 (tektin 3)
- klhl10b.1 (kelch like family member 10b, tandem duplicate 1)
- dnah1 (dynein, axonemal, heavy chain 1)
- cdc42bpab (CDC42 binding protein kinase alpha (DMPK-like) b)
- ercc1 (ERCC excision repair 1, endonuclease non-catalytic subunit)
- gcna (germ cell nuclear acidic peptidase)
- cdc34a (cell division cycle 34, ubiquitin conjugating enzyme a)
- ndst2b (N-deacetylase/N-sulfotransferase (heparan glucosaminyl) 2b)
- fshb (follicle stimulating hormone subunit beta)
- esrrd (estrogen-related receptor delta)
- tdrd9 (tudor domain containing 9)
- taf4b (TAF4B RNA polymerase II, TATA box binding protein (TBP)-associated factor)
- dnah2 (dynein, axonemal, heavy chain 2)
- aurkb (aurora kinase B)
- ak7a (adenylate kinase 7a)
- adgrg2a (adhesion G protein-coupled receptor G2a)
- si:ch211-199g17.9 (si:ch211-199g17.9)
- esrrb (estrogen related receptor beta)
- spink2.3 (serine peptidase inhibitor, Kazal type 2, tandem duplicate 3)
- esrrga (estrogen related receptor gamma a)
- tex11 (testis expressed 11)
- ptprfa (protein tyrosine phosphatase receptor type Fa)
- ift74 (intraflagellar transport 74)

Disease: male infertility
The inability of the male to effect FERTILIZATION of an OVUM after a specified period of unprotected intercourse. Male sterility is permanent infertility.
Identifier: DOID:12336
Synonyms: male sterility; male sub-fertility; male subfertility
Parent terms: is a male reproductive system disease; is a infertility
Child terms with annotated genes: Sertoli cell-only syndrome (6); visceral heterotaxy 9 (1); visceral heterotaxy 10 (1); visceral heterotaxy 11 (1); spermatogenic failure (88); azoospermia (50); oligospermia (15); Asthenozoospermia (12); Teratozoospermia (14)
